Transcription factor: JRKL (JRK like)
Species: Homo sapiens
Database: ChEA3 tissue library, ovary
Content: genes co-expressed with the factor in samples of this tissue

Co-expressed genes (300):
RALGPS2, EBAG9P1, AC002310.10, RP1-308E4.1, SETP7, SFR1P1, AC007064.22, AC002075.4, UBE2L4, RPS27P29, RPS7P12, RPLP2P1, RP11-679I18.4, FDPSP4, CICP2, CTA-326K9.1, RP11-158D2.1, RPL12P21, RP11-179A10.2, RP11-397J20.1, TAF9BP2, MIX23P5, RP11-336N8.2, RP11-262M14.2, RP11-646E18.3,
RP11-419M24.1, OR4A11P, RP11-252I14.1, HSPE1P27, CBX5P1, RPL23AP80, AC108059.4, RP11-609L23.2, CDCA4P1, SAP18P2, MGAT4EP, RP11-341D18.5, DNAJC19P8, RAD1P1, VN2R3P, AC005086.2, OR4N1P, SLAMF9, AC093106.6, RP11-417N10.5, XKR3, RP5-849H19.2, HNRNPA3P1, TRBV5-6, RP11-87O11.1,
RP11-123N4.4, GSTT4, RPL29P12, RP11-30L15.4, SLC19A4P, RP11-534L20.4, SERPINB13, RPS27P23, CD8B2, OR2V1, KRT8P3, SETP1, RP11-393I2.2, ZAR1L, RP11-255B23.1, RP11-430C1.2, YPEL2, ATOH7, HNRNPDLP2, RP11-34P13.16, KRTAP5-4, OGFOD1P1, SUPT3H, SLC39A12, FRA10AC1,
ACRBP, OR5P4P, RP13-177J6.4, RP11-173G21.1, SDAD1P1, UCN2, RNF212B, KRT17P3, TBX5, RP1-140K8.2, DRC7, CTD-2535L24.2, RP11-6B6.3, KLHDC1, RBMXP4, TATDN2P1, RP5-994D16.11, SLC4A9, ZSCAN16, TRMO, RP11-12A20.4, COLEC10, PDCL3P5, RP11-193H5.8, LETM1P2,
AC000095.9, UNC93B6, RAB6C, RP11-313I2.5, PDE8A, NOP56P3, TPM3P7, CTRL, ZSCAN5DP, RP11-20I20.1, RPL7P10, RP4-777O23.3, CTD-2122P11.1, CLNS1AP1, KPNA7, RP5-961K14.2, RP11-491H9.3, L1TD1, RGS6, GPR141, SLC25A5P7, HSFY2, PNRC2P1, RP11-9L18.2, LILRA1,
PRICKLE2, MORN4, ZNF239, THAP9, USP17L19, AC087163.2, METTL25, RPL14P3, RBM41, CTD-2318O12.1, PMS2P5, SLAMF7, TRMT13, CTD-2090I13.3, C1orf74, RNASEH2A, RLIG1, GUSBP1, ZNF257, MTIF2, DCDC2C, TAS2R20, PMCHL1, RP11-674I16.2, SMN2,
PTGES3P3, MGST3, FRS2, TMEM120A, RPS9P1, LANCL2, TMEM135, TATDN2P3, IGKV3-7, HSPA8P7, EFCC1, CTD-3138B18.4, ILF2P1, RP11-79D8.2, NMNAT1, TLR8, AC009065.1, AC015688.3, ZNF215, RP11-305B6.1, BMAL1, PLCL1, FAM43B, EFCAB10, RIN1,
RASL11A, RP11-23E10.4, DNAJB12, NPB, PCDHB9, ICE2, RPL6P27, RP11-339B9.1, TREX2, GTSF1, HNRNPA3P12, SNTG2, TAS2R15P, CTD-2049O17.1, SSUH2, ZDHHC22, RP11-432B6.3, RP11-567O18.1, LURAP1, CCDC82, CRIPTO, PCDHGB4, SLAMF6, CEP83, NPM1P22,
RP11-760D2.7, GIMAP7, UBE2MP1, RPSAP9, ZNF449, MYOCD, OFD1P17, RP13-512J5.1, RFC1, FAM216B, CLP1, INPP5B, C1orf216, GPALPP1, EXOC5P1, MTATP8P2, ZSCAN20, DUOXA1, TAS2R31, RP11-566K19.9, GABRA6, RP11-561O4.1, EXD1, CA6, TTC17,
DRC4, AGAP7P, ADAM29, ARHGEF19, OR7E12P, N4BP2L2, RBM7, APPL1, STOX2, RP11-72B4.2, RPSAP54, PABPC1P1, VPS8, RNF146, MAP6, ASXL3, AC093724.2, PRR16, AC092610.12, ERVFRD-3, TMEM26, CCDC126, FCRL2, ST8SIA5, RP11-628J14.1,
NSUN4, EMBP1, C1orf35, EEF1A1P31, RBM45, SMAP1, PPP2R3C, PRADC1, LMX1A, HNRNPA1P4, CCDC93, TAF13, SLC35F2, RP11-584P21.4, RP11-61L23.2, CHSY3, USP51, CLSTN2, GRAMD4P3, GAPVD1, PIH1D2, VRK2, NIPA2P1, LRRC49, ZSCAN2,
INO80C, ATP5MF-PTCD1, HTATSF1, RP11-927P21.5, ZNF843, ABHD13, GIMAP5, MPZL3, TRIP11, BST1, MTND4P30, VWA5A, MPV17, AC067945.3, FANCI, USP17L16P, NCAPH, GRHL1, ZNF138, HSPA8P8, NEDD8-MDP1, GLIS1, TYW2, BTBD8, KIN
